# MDAMB361 (part 1 of 2)

Organism: Homo sapiens
Source: Harmonizome dataset Heiser et al., PNAS, 2011 Cell Line Gene Expression Profiles
Set type: cell line
Association: gene-cell line associations by differential expression of gene across cell lines
Measurement: gene expression by microarray

High expression (2202):
GSTA5, GSTA3, TAT, CYP2A7, CYP2A6, UGT3A2, ZNF479, ALOX15B, KCNJ13, ANKRD30B, VSTM2A, CYP2A13, TRH, ABCC6, PEX12, UGT2A3, ZNF771, PCDH11X, PCDH11Y, TEX2, LTF, VSIG2, TSPAN8, RAB37, GSG1L,
VEZT, LMO3, GGT1, GGT2P, ZFHX3, DDX5, LSM14B, TOPORS, DNAI1, OR5D3, MFSD11, PKIA, CREBBP, GLRA3, RHBDD3, TAF4, TBC1D24, CRAMP1, ADAMTS18, ORAI1, MMAB, UBN1, SS18L1, ERP29, APAF1,
TMEM116, RDM1, USP7, UBE2O, TBL1Y, RNASE3, OSBPL7, TEX14, HGD, FGD3, MAP2K6, TEAD3, UBE2N, CORO7, KREMEN1, PCDHB11, OR6C68, STOX2, OSBPL2, MEGF9, NAT8, CYB561, MYBPC1, GALNT12, CHPT1,
ZKSCAN2, PRDM4, TNRC6C, TPBG, AP2B1, SERINC4, EFS, SLC25A1, DHRS12, TNFSF15, HELZ, SNN, ULBP2, GNPTAB, ECEL1, ACE, SNRPF, TBL1X, SPSB3, ACOT6, ASCL4, PIGQ, ZNF654, UNK, OR6C6,
OGFR, SLC16A5, ZNF263, CLN8, POLG2, ZNF19, STS, IFNA7, OR4A5, GCNT1, ROGDI, TAF15, MYCBPAP, ATP6V0C, SGF29, GNA13, UBFD1, NPFF, SART3, TCN1, RANBP10, ABCC2, RASSF2, USP5, CFHR4,
SEC14L1, SRP68, HEBP1, PAQR4, MRPL10, CCDC47, TMPO, BRAP, EEF2K, SERPINA2, SMTNL2, MXD4, CDY1, DDX42, EAF2, H1-10, APOL4, PCDHA5, PAH, APPL2, NCBP2L, RNASET2, PCDHA3, PBLD, ERN1,
SACK1B, IFNA14, RPL31P10, SLAIN1, WASHC3, FBXL15, FBXO21, SOCS2, SLC26A1, NRG3, TAAR2, OR5H6, OR1J2, HPS1, WASHC4, RNF43, MBOAT4, OR2T4, OR5D14, LYRM2, MXRA8, PLGLB1, BCKDHB, CCDC110, SCYL2,
IFT54, CHRM1, NCK2, HS6ST3, HSFY1, TMT1A, OR6C65, MARVELD3, ATP7B, PRDX3, ACVR1B, RAI2, PIGG, PSMC5, FBXW4, SMARCD2, NUBP2, GSPT1, ULK1, PTOV1, PRPSAP1, KATNIP, KCNA6, MLXIP, DRC10,
PEBP1, POLR3E, IGLV5-45, GOSR1, FMO1, ELF1, DNASE1, UBE2NL, RNF34, DIDO1, BICDL1, APRT, SFTPA1, DALRD3, SPSB2, TMEM186, CCDC59, CNR1, DEPDC4, OR5H14, PRKAR1A, IGF2BP1, CRADD, RFFL, CCDC62,
COQ7, NR2C1, METAP2, TAS2R42, OR5AR1, LRP1B, RCC1L, ATF7, HS3ST5, RAB11FIP3, SLC16A14, FOLH1, NOMO3, SBK1, CLTC, SLC2A1, THAP11, SPRYD4, CARHSP1, SETD1B, BANK1, GPR68, KCND2, AKR1C4, FAM3B,
UGT2B17, HLA-DQA1, CD36, INS, AMBP, MPPED2, SFTPA2, UGT2B4, FSIP2, SHC2, OR13C2, UGT2B10, OR2B6, LATS1, ZNF174, SYTL5, IYD, ACOX1, TRAF7, AGBL3, FMOD, OMG, SLC25A25, FLACC1, BPTF,
EXOC7, CLEC7A, LARGE1, SH3BGRL2, NOMO2, TERF2IP, SERPINA6, EVPL, ARHGAP17, WHRN, FBXO36, SYCP3, UBAP2, NPAS3, TCEAL7, GSTA2, OR6C74, TMEM94, CDK3, RNPEPL1, MMP25, ZNF629, ADRM1, DHX40, LIPF,
E4F1, ING5, FCER1A, DAZAP2, LYZL1, SERPINA11, IGLV1-36, OR7E5P, RTL1, PZP, SAMD13, MAP3K3, SATL1, TRDN, IL1RAPL2, ONECUT2, HSF4, TESK1, CILK1, OR51A4, ABAT, FBXW2, GTF2IRD1, DYNLT1, MVK,
UNC13C, CTCF, NGRN, OR6C1, TMCC1, APOBEC3F, EXOSC6, HCFC1R1, ATP6V0D1, SYNGR2, OR13J1, CTRB1, FAM9A, DNAJA1, PSMD12, LPA, IGLV3-16, TRPM4, MSX2, TGIF2, PCGF3, GALNT3, SLC60A2, FTSJ3, SLC35A2,
CCDC120, IGLV4-3, CCDC85A, RGS7BP, SERPINF2, GZMH, DNPEP, RHBDF1, PKMYT1, CUL3, IFT70B, STYK1, ZNRF3, CRY1, PDPK1, MCM9, GALNS, ARRDC4, CTPS2, PLEKHM1, THSD4, OR2A5, GSTA1, ARID1B, GRIP1,
IGLV2-11, SOS2, CCL17, SLC12A2, CLN3, ZBTB24, DGCR2, CAMKK2, TAS2R3, GFER, APOBEC3C, SEPTIN9, PPP3CA, DCDC2, U2AF2, EEA1, CGNL1, AFMID, GALT, GTF2I, HDAC6, FBXL8, BRCC3, SLC25A30, PTH2R,
NFYB, PPP1R12A, PPP2R2C, RSRC2, OR6Y1, LAMP1, CASKIN2, SLC30A3, UBE2R2, MSX2P1, FOXO3, MYO1G, ENTPD8, LITAF, METTL9, C1QTNF6, ATF7IP2, TNFRSF1A, DPPA3, MRTFB, SRRM2, ACTR6, TRGV9, AMACR, PSMD7,
KCTD2, MTMR4, FBRS, DLL1, TFAP2B, DTWD2, ZNF671, GGA3, ADHFE1, SLC25A3, LIPN, MS4A4A, HSP90AB6P, PCSK1N, WBP2, SIAH2, TMTC3, RNASE2, OR5B2, PSCA, CAPN9, SLC9A4, NAT9, BSCL2, KIAA1958,
MBTD1, PRODH, COMT, TRAFD1, BRI3BP, SP2, TM9SF3, H1-0, OR4K2, CEP290, MYRIP, IBTK, LRRC9, ZDHHC7, ARL13A, MIPEP, ELOVL5, RAB17, SPG7, FLT3, ZNF764, OR10AG1, H2AJ, CDT1, LLGL2,
OR2T11, CLCN7, SCARB2, TRUB1, PIK3C2G, CNBD1, MAP4K3, FSTL5, OR10G2, GNMT, LDB1, CASK, IL19, SLC5A11, MAGEA8, SLC4A10, CST4, CST2, TSPYL4, HMGCS2, PHKG2, CD164, CKAP4, FBXL4, TULP4,
OBSL1, ZBTB7C, MUC6, PMS2P2, FAM47A, HDHD3, LASP1, LRRC37A3, ELOVL2, SPANXN4, CST1, LZTS2, BAZ2B, OR4C46, DNAJA3, RREB1, FLYWCH1, CNOT3, FAM120B, NXPH1, DGCR6, PKD1, HSBP1, EIF4H, DEFA3,
GAK, TTTY9A, PDE6A, CMBL, FRAT2, PLEKHH1, PI4KA, RNF38, RMND1, PHF8, CEACAM5, RNF4, GCN1, TAS2R4, PSMB1, FOXP4, OR4C45, RFPL3, RNF103, CXXC4, OPN1MW, ATP6AP1, SLC9D1, TFPT, CDH1,
XKRYP7, TM9SF1, TCF25, LNX2, FILIP1L, MS4A3, MLYCD, GSN, CA5B, LCOR, ATP6V1G1, PER3, MAP4K5, MYB, ABCB6, LRRC46, IDE, MTCH1, RBMY1J, VN2R1P, OR5F1, MED13, ZNF205, NFX1, ZBTB2,
FAM234A, CLK1, SYCN, PRR12, CTNND2, ALDOA, CTXN3, ZXDA, FLOT2, GDF5-AS1, ZFAND3, NXNL2, MAPK13, FNDC4, HES6, BCAR1, SELENOP, OR2T5, GTF3C1, SLC1A4, FUNDC1, OR5AU1, TNRC6A, RABEP2, FA2H,
ANKRD39, ATXN2, QPRT, HEY2, CEMP1, ZNF597, CXCR4, MRPS7, TOX3, CACNG4, TRGV11, CBFB, TTLL13, PTPN6, NEK8, TIRAP, CLCN3, PGS1, RAB35, TBX2, CFHR3, RHOH, ZXDC, ZKSCAN4, AMDHD2,
ZNF99, SEMA4C, SULT1A1, CDK5RAP3, RGS12, ARF6, ABCA12, PROX2, TOM1L1, NHERF1, SLC2A13, OTUD5, PLA2G6, ST6GALNAC2, MFAP3L, SMC1A, INTS2, UBE2L3, USP10, CFLAR, DNAJC5G, RANBP9, CHD3, ZFX, ZFYVE28,
GSC, LMBRD1, PLA2G1B, DLGAP4, DISP3, MAPKAPK5, EPN3, SMAP1, LIMD2, DOLPP1, PHEX, RP2, TSPYL1, OSGIN1, MRFAP1, ZMYND8, MAP3K7, KRTAP10-2, NEIL1, MBTPS1, LCA5, TRIM36, ARSH, CDKL4, RNF10,
IFNA21, PSKH1, RBMY1D, TDG, GTPBP1, ZNF79, IGLV1-50, NUBP1, SPATS2, PCDHA1, MAP1LC3B, KCTD5, TCTN1, CBX6, FRS2, UMODL1, USP50, DDX23, FAM86B1, RBM15B, AFF3, CYCSP52, ELOB, TMED10, IQSEC2,
EME2, MS4A13, UST, PDXDC1, CHMP5, GPRC5C, TRIM37, ATF7IP, SMPD2, B4GALNT1, THUMPD1, BBS1, NINJ1, TNKS2, COL21A1, HSF5, PCDH17, WDSUB1, RAD51C, ZNF175, DGCR6L, SEPTIN1, FRAT1, NUTF2, OR4A47,
ZP1, SOCS7, SCAND1, USP30, MANBA, OR4F17, BCL7A, OR5B3, USP45, ZNF182, BEX4, DHRSX, STARD13, ZNF609, NXPH3, ENTPD1, UGT2B11, GPX2, CCRL2, BMPR2, TLK2, PRIMA1, LRRC26, ZNF664, PASK,
GLCE, SLC9A2, CAPN8, OR5K3, PAN3, ZNF292, DAZ2, LYZ, PLCZ1, OR10G4, CPD, CCNC, DIABLO, CLTA, DHRS2, MAN1A1, KRTAP10-6, ZXDB, MEX3D, FRK, SHROOM2, FOXJ2, CREB1, RFLNA, WNT8B,
RFPL3S, TSC22D1, FBXO47, OR10P1, PMM2, PDK2, OR10R3P, TCF3, ATN1, TMC6, ZNF580, APLP2, LRP2, INPP4B, XCL1, CCDC73, PHETA1, SOX5, OR13C5, CDK9, POLN, CALHM4, IKZF5, HINT2, TYRL,
GTPBP6, ANKRD40, COQ4, PPP6C, SNRK, CYP3A4, ZNF200, HP, HS3ST6, ZNF451, KRTAP9-2, DUSP16, ELOA3BP, ZNF500, NUDT2, UGT2B28, ITPR2, SULT6B1, USP11, CENPT, SNX25, SVOP, SUMO2, SLC35E2A, GTF2IRD2B,
SFI1, DEFB108B, NOL4, NMRAL1, GYG2, CTBP2, SAP30BP, RAPH1, RAET1L, DUSP28, ALDH3B2, EIF4ENIF1, MECP2, VPS37B, COBL, ETFA, PHB1, GTF2IRD2, PCMT1, GINS2, SYT6, TRAK2, ADAMTSL3, MIF4GD, JMJD6,
KLHL28, DGKK, HIP1R, LRFN2, GFRA1, CDKL5, RAB40C, EWSR1, CFAP70, ACSM2A, TMTC4, TBC1D17, TMEM184B, XPR1, PISD, ADAMTS17, FAM117A, DNAJC12, CTBP1, ZNF436, MGRN1, RNF185, KRTAP4-4, MCTP2, OPRK1,
FARP2, PIP4K2C, NDUFA12, MEG3, ZNRF1, KRTAP10-3, GMEB1, BARD1, ACO1, TFE3, ALDH8A1, CDY2A, PRDM10, PRAMEF7, AADACL4, LCE2C, ATP6AP2, PHF12, PGR, H2BW2, IQCK, ANKAR, ADA2, CD300A, GRIPAP1,
SEMA6A, DEFB114, MAGEB5, ELOA3P, ASTN2, D2HGDH, BCAM, TRIM49, RECQL5, MKX, COPS9, SEL1L2, SULT1C3, MYH1, ESCO1, STAP1, SULT1A2, KRTAP10-4, AP1G1, SMURF2, BSDC1, CUEDC1, CMA1, RBM23, ZNF703,
CFDP1, ABHD4, MTMR12, LDHD, MEIG1, NPY1R, DDX19B, OR5H15, MAZ, PCBP1, MARF1, CMTM4, NRCAM, KIAA0513, MAK, TFF3, ABRA, PDCL3, SPAG11A, FGD1, RAB1B, NUDT4, KPRP, ALB, EDC4,
GORASP2, CERT1, CDR2L, GNAT3, ADGRG1, UTP18, BCAP31, ZDHHC20, ACOT1, MARCHF7, SPOP, PRAMEF14, CAP2, NOL3, RIPK1, CCDC121, RALGPS1, ERGIC1, ADCY9, LIN54, GRB2, OR2K2, ATP6V0A2, SPIC, FBXL3,
ILDR1, ARAF, OR1K1, GMEB2, SPNS1, TEX28, LOXL4, CTTNBP2, ARID2, CCDC6, GPR42, PPM1B, SLC17A7, SAP18, MPHOSPH6, CEACAM6, MACO1, IL17RB, MRPL58, TBC1D9, SALL4, LNPK, BRIP1, SLC22A17, ARID5B,
TMT1B, OPN4, USP37, ZKSCAN3, APOL2, CDC40, RIBC1, CDKAL1, OR11H1, BLTP2, GRAMD1B, RNF40, ATP9A, SLC16A4, GIT1, RABL3, CADM2, GABARAPL1, POLL, TXNDC11, PCCA, PHACTR3, DIP2B, CACNA2D2, SCGN,
ZNF652, PALS2, ATRNL1, SCGB1D2, SUDS3, DRC4, THOC6, DDX19A, LRRK2, USP6, LCE1C, ZNF628, GABARAPL2, SNRPN, CTDSP1, CCL5, ANKRD20A2P, KMT5A, PHF10, KIAA0232, SYAP1, SMUG1, RPS6KB1, GALNTL5, RASGRF1,
SGCG, WWP1, AP1S2, ANKRD50, OTOR, TRIM71, FANCG, SSH2, LHX5, LDAF1, SLC15A1, GIT2, VTN, EEIG1, CIDEB, SCGB1D1, ADD3, FBXO41, GBP2, DDX54, IL3RA, TSPYL2, MRPS30, PTMS, KIF12,
SREBF1, CABLES2, CYP2B6, ANKRD45, FLYWCH2, ARGFX, PIK3R2, PLEKHB1, KLHL14, METTL2B, RPL36AL, WDR38, DEFB110, NANOS3, DDX3X, DEFB131A, UFD1, CRY2, IGSF21, H1-6, TXNIP, ZBTB11, AMELX, ITGAD, PPP1R3E,
IGSF11, SALL2, HUWE1, ZNF649, SERF2, PTPA, CDK2AP1, RALGDS, OR6C70, TTN, CRTC3, SNX1, TSPAN9, INE1, GPD1L, APTX, FBXO8, MBD6, PIP4K2B, TRIM8, OR2M7, FARP1, LRRC23, ADRA2C, SP3,
BRPF3, SHROOM4, MUCL1, CHDH, PKHD1L1, KIF1A, NQO2, GBF1, MAPK3, PNPO, ATP5MKP1, OR4L1, UBAP1, SCD, IRF2, WDR59, CDH23, ZNF606, OR2T34, MYORG, IGKV1D-42, LRIT2, SENP6, ZRANB1, LRRC8E,
WWP2, IGLV9-49, SHTN1, SSX7, SYTL3, SACK1E, PEX26, ASF1A, RABEP1, NFE2L1, ALDH2, NOL11, LRRC37A, SESN1, ARL6IP1, DCP1B, OR2T1, OR5D16, PYY, RABGAP1, FREM1, SLAIN2, GHITM, DMAC2L, OR1N2,
H2BC14, C9, STXBP5L, ALOX12P2, TK1, OR11G2, E2F6, LCT, WIPF3, SOX2, DPPA5, TFAP4, TOB1, SLC16A11, IGF1R, BMPR1A, CDC42EP5, MEPE, OPN1LW, ADAT1, STX3, UBE2I, LNX1, DNMBP, UBE2Z,
UGT2B7, GZMB, USP32, CACNA1H, TNFRSF19, CEP126, GPR157, OR2T3, LIN7A, SDK2, SMCR8, ATE1, FECH, RBBP7, NEDD1, ALDH4A1, ZMAT5, NUDT16L1, ZNF384, OR2T29, RWDD2A, LONRF2, USP51, SFMBT2, MLPH,
PPARD, SLC9A7, GJE1, ARVCF, ZNF492, CCL4, PF4, DCTN3, MSI2, TBX1, PLG, RGS3, FAHD1, GOLPH3, TRAPPC2L, FAM20A, ELMO3, PTPN11, CRLF1, RBM24, NXF5, KRTAP4-9, KRAS, ASMTL, GOT1L1,
RFPL1, IREB2, CYP2C18, MED14, RELL1, CLCA2, ADD1, IQCF1, TH, OR5W2, BORCS5, CREBL2, ADSS1, PPEF1, IGKV2-24, MRPL27, OR10J5, FZD4, PPM1D, KSR1, TMPRSS7, NT5C2, SLC31A1, CEACAM3, FAM135B,
SYNPO2L, ABL1, UBL3, ZNF582, ADRA2A, CDC42EP4, TMEM131, ZFP1, TMEM129, SNF8, PALB2, GABBR1, HSD17B10, SMU1, PRAMEF1, YTHDC1, KIF22, KCTD19, MRC1, RTL3, GLOD5, UBE3B, IFNA5, ERGIC2, ANOS1,
RETREG2, ANKRD16, GRM4, ATP6V0A4, OR10G9, MREG, DPPA4, APCDD1, PEX11A, TUBD1, ZNF154, FABP7, PSMA7, MID1IP1, AKAP3, ST3GAL5, WBP11, GFOD2, HACD3, LRRC37B, VPS37C, FGFR1, ARL3, PCGF2, SETD1A,
TMCC3, SLC40A1, CASP8AP2, MARCHF2, TMEM106C, PRDM2, OR52E6, IL20RA, MUC19, CDH10, ELF2, IGFBP2, PUM2, PPP1R12B, SCGB2A2, NFATC3, KLHL13, MBD3L1, GOLGB1, SPHK1, RERE, APOF, WFS1, PACS1, CALML5,
OR7E91P, SF3B3, PIP4P1, SPIRE2, NAALADL2, GPR19, PPM1L, SLCO4C1, DTX1, ARL1, IGLV5-37, HEATR6, COL14A1, PF4V1, RHOXF2, OR7E85P, ARMC2, CCDC24, LUZP2, ARHGAP6, KLHDC2, CBX1, FSHB, MAN2C1, LRIG1,
FAM110C, FDXR, CDC50A, NHERF2, NT5DC1, ATP13A4, LENG1, YIPF1, SLC25A18, INHA, OC90, ZNF679, IKBKG, CCDC78, ACOT2, TANK, CEACAM8, CXCL14, IFT70A, PCDHA8, SIN3A, ENOSF1, ACR, ZNF429, AMFR,
EPS8L1, ZNF486, TRPC2, HMG20B, KRTAP9-9, G6PD, OR2AJ1, SPANXN2, POU6F1, CCDC39, SLFN11, ALG1, PDCD2, MTMR3, NANOGP1, LIPJ, UBE2Q2, ZNF718, TUBB2B, SIRT5, IGLV2-33, NHLH2, KRTAP12-2, TMED2, YPEL2,
MOBP, RNF11, ZNF740, ENTPD5, SPACA4, ZNF701, VPS29, RPN2, DLGAP3, OR2G6, IFNA1, MS4A1, TTC8, CALML4, ADGRV1, MLLT6, CLCN6, VCF2, ASB14, KCTD18, ZNF468, SNTB2, SLC7A8, KLF3, POM121,
OR6C4, ANKRD49, VPS8, ZNF513, PFN3, FBP1, DDX28, AP1B1, SLC6A10P, ZBTB34, UNG, NACAD, ALCAM, SYT10, PPM1H, TUFM, GRIN1, CAPS2, LRRC59, LDLRAD2, PARP11, AKT1, POF1B, RNF111, TSPOAP1,
TRAF5, SLC35B1, MAP9, HCFC1, CCNG2, CASKIN1, SH2B1, ZNF341, STRC, ESAM, COX18, ARPC3, OGFOD2, OR56A3, PCDH19, KRTAP4-7, IGLV8-61, LRBA, GLUL, FSD2, OPHN1, CYP11B1, H2BC13, SUSD6, TBCC,
MDGA1, CABLES1, CYP2J2, TIMM17B, LCN12, SPATA4, VTI1A, TP53I13, MTHFSD, TLK1, H2AC14, WDR90, ZNF549, NUP85, THRB, RBM19, KCTD16, TENT5A, HIC2, UNC119B, CHMP1A, MAN2B1, REG3G, GBX2, TRIM47,
MAGEB16, USP9X, OR6P1, OTOG, ARRDC1, JUND, COG4, SMARCB1, TLNRD1, VEGFD, SYNJ2, TBC1D10C, ACTG2, PIGA, ADAMTS1, SLC25A36, FAM234B, COCH, PCNX3, AHRR, ZBTB40, LEMD2, USP22, OR10J1, COX6A1,
OR51J1, SERPINA5, SLTM, PLA2G12A, WDR45, CAPZA3, PADI2, PSMB3, ZNF184, TAFA2, WDR5B, CEACAM16, ZNF319, CISH, ATG5, KIF1C, BMP2KL, ANKRD11, RNASE13, PLAGL2, FGFR4, XYLT2, EPN1, PRLR, DENND10,
KLHL25, LELP1, LPIN2, AP1G2, MARCHF9, ITM2B, HEPHL1, SNX30, LRFN5, KCNA10, CABP5, TST, PDE11A, GLG1, ZNF20, FAM90A25P, CARD14, CLEC1A, SNPH, IGLV11-55, DYNLL2, SENP8, PLA2G12B, IGLV3-1, CALCOCO2,
CDRT15, NDRG4, TPSAB1, ZNF592, AADAT, MLANA, REEP1, ARHGAP8, TULP3, CLK3, SLC25A16, OR52N2, EIF2AK3, TCAF1, HERC3, IL11RA, L2HGDH, KITLG, BAMBI, CEACAM7, RHPN1, ZC3H7A, RRM2, NFKBIA, ERP27,
ARL6IP6, ATG2A, NBEA, PRB1, KCNQ1DN, WWC3, MAT1A, SLC38A12, TDO2, CD8B, GPD2, IL17RE, SEC63, ID2, ITFG2, KCNV2, LMBRD2, KRTAP4-2, MLF2, RHBG, STK38L, P2RX4, PRY, DNASE2B, ZCCHC14,
NECTIN2, CELP, UXS1, TCF7L2, HSPA12A, HMGN2, FBXO9, TGIF2LY, MYCN, OR5J2, TSEN54, ATXN2L, CFAP74, SERINC1, KRTAP5-6, ZNF766, POLR3K, AKAP6, PLA2G10, PSG8, EGF, CLIC3, MAPK1, USP40, GLO1
